# Islet Cell Tumor

Organism: Homo sapiens
Source: Enrichr library DisGeNET
Set type: genes associated with a disease
Resource: https://www.disgenet.org

Genes (39):
ASCL1, ASS1, ATRX, CD44, CDKN2A, DAXX, GAST, GCGR, GH1, GNAS, GPR119, GRN, IGF2, KIT, KRT19, MEG3, MEN1, MTOR, NEUROD1, NEUROG3, PCNA, PLCB3, PPY, PTEN, RASSF1,
SEMA3A, SLC2A1, SLC2A14, SLC2A2, SLC2A3, SMAD4, SST, SSTR4, SSTR5, STMN1, THBD, TP53, TTR, TYMS
